Organism: Homo sapiens
Source: miEAA, GO Annotations mature

microRNAs (2):
- hsa-miR-17-5p
- hsa-miR-20a-5p

microRNA set: outflow tract morphogenesis (GO:0003151)
